Organism: Rattus norvegicus
Source: Gene Ontology annotations
Aspect: cellular component
Evidence codes: IBA biological aspect of ancestor; IEA electronic annotation; ISO sequence orthology

Genes annotated directly (3):
- Nsfl1c (NSFL1 cofactor): part of, IBA
- Ubxn2a (UBX domain protein 2A): part of, IBA; ISO
- Ubxn2b (UBX domain protein 2B): part of, IBA; IEA; ISO

Genes annotated directly: part of, IEA; ISO (12):
Vcp, Afg2a, Rbbp7, Plaa, Pex6, Amfr, Bptf, Airim, Ubxn6, Cinp, Afg2b, Pex1

Genes annotated directly: part of, ISO (8):
Derl1, Faf1, Myod1, Pex26, Ptpa, Rbbp4, Rbbp4l1, Smarca1

Further genes annotated to more specific terms (118):
- Actr6 (actin related protein 6)
- Spaar (small regulatory polypeptide of amino acid response)
- Dpf1 (double PHD fingers 1)
- Vps72 (vacuolar protein sorting 72 homolog)
- Atp6v1b2
- Smarca2
- Mcrs1 (microspherule protein 1)
- Baz2a (bromodomain adjacent to zinc finger domain, 2A)
- Actr8 (actin related protein 8)
- Atp6v1e1
- Ino80
- Dek (DEK proto-oncogene)
- Hdac1 (histone deacetylase 1)
- Atp6v0a1
- Atp6v1g3
- Atp6v0d1
- Atp6v0e1
- Sf3b1 (splicing factor 3b, subunit 1)
- Dpf3 (double PHD fingers 3)
- Baz1a (bromodomain adjacent to zinc finger domain, 1A)
- Ino80d (INO80 complex subunit D)
- ENSRNOG00000065235
- Smarcc1 (SWI/SNF related BAF chromatin remodeling complex subunit C1)
- Atp6v0d2
- Mbd3 (methyl-CpG binding domain protein 3)
- Mybbp1a (MYB binding protein 1a)
- Srcap (Snf2-related CREBBP activator protein)
- Sall1 (spalt-like transcription factor 1)
- Cfdp1 (chromatin remodeling protein CFDP1)
- Smarcd1 (SWI/SNF related BAF chromatin remodeling complex subunit D1)
- Pbrm1 (polybromo 1)
- Dmap1 (DNA methyltransferase 1-associated protein 1)
- Smarcc2 (SWI/SNF related BAF chromatin remodeling complex subunit C2)
- Ang (angiogenin)
- Phf10 (PHD finger protein 10)
- Ing3 (inhibitor of growth family, member 3)
- Smarcd3 (SWI/SNF related BAF chromatin remodeling complex subunit D3)
- Bcl7a (BAF chromatin remodeling complex subunit BCL7A)
- Bcl11a (BCL11 transcription factor A)
- Cdk2ap2 (cyclin-dependent kinase 2 associated protein 2)
- Bicra (BRD4 interacting chromatin remodeling complex associated protein)
- Gatad2b (GATA zinc finger domain containing 2B)
- Arid1a (AT-rich interaction domain 1A)
- Actr5 (actin related protein 5)
- Atp6v1a
- Arid2 (AT-rich interaction domain 2)
- Atp6v0a4
- Baz1b (bromodomain adjacent to zinc finger domain, 1B)
- Rsf1 (remodeling and spacing factor 1)
- Hdac2 (histone deacetylase 2)
- Chd5 (chromodomain helicase DNA binding protein 5)
- Mbd2 (methyl-CpG binding domain protein 2)
- Mta2 (metastasis associated 1 family, member 2)
- Bacc1 (BPTF associated chromatin complex component 1)
- Ino80c (INO80 complex subunit C)
- Yy1 (YY1 transcription factor)
- Ruvbl2
- Brd9 (bromodomain containing 9)
- Cecr2 (CECR2, histone acetyl-lysine reader)
- Trrap (transformation/transcription domain-associated protein)
- Bcl11b (BCL11 transcription factor B)
- Vma12
- Chd4 (chromodomain helicase DNA binding protein 4)
- Bcl7c (BAF chromatin remodeling complex subunit BCL7C)
- Bcl7b (BAF chromatin remodeling complex subunit BCL7B)
- Mta1 (metastasis associated 1)
- Smarca5
- Ep400 (E1A binding protein p400)
- Ino80e (INO80 complex subunit E)
- Atp6v1h
- Atp6v1d
- Chd3 (chromodomain helicase DNA binding protein 3)
- Kat5 (lysine acetyltransferase 5)
- Ss18l1 (SS18L1 subunit of BAF chromatin remodeling complex)
- Smarce1 (SWI/SNF related BAF chromatin remodeling complex subunit E1)
- Vma22
- Rnasek (ribonuclease K)
- Znhit1 (zinc finger, HIT-type containing 1)
- Uchl5 (ubiquitin C-terminal hydrolase L5)
- Atp6v0a2
- Ercc6 (ERCC excision repair 6, chromatin remodeling factor)
- Tfpt (TCF3 fusion partner)
- Tcirg1
- Brd8 (bromodomain containing 8)
- Smarcd2 (SWI/SNF related BAF chromatin remodeling complex subunit D2)
- Hdac1l (histone deacetylase 1-like)
- Mta3 (metastasis associated 1 family, member 3)
- Cdk2ap1 (cyclin-dependent kinase 2 associated protein 1)
- Atp6ap1l
- Ino80b (INO80 complex subunit B)
- Atp6v1g2
- Ss18 (SS18 subunit of BAF chromatin remodeling complex)
- Ddx21 (DExD-box helicase 21)
- Gatad2a (GATA zinc finger domain containing 2A)
- Myo1c (myosin 1C)
- Atp6v0e2
- Atp6v0b
- Atp6ap1
- Atp6v1c1
- Luzp1 (leucine zipper protein 1)
- Nfrkb (nuclear factor related to kappa B binding protein)
- Atp6v1e2
- Atp6v0c
- Atp6v1b1
- Bicral (BICRA like chromatin remodeling complex associated protein)
- Atp6v1c2
- Atp6ap2
- Actl6a (actin-like 6A)
- Pole3 (DNA polymerase epsilon 3, accessory subunit)
- Anp32e (acidic nuclear phosphoprotein 32 family member E)
- Atp6v1f
- Hmgxb4 (HMG-box containing 4)
- Ruvbl1
- Actl6b (actin-like 6B)
- Smarcb1 (SWI/SNF related BAF chromatin remodeling complex subunit B1)
- Smarca4
- Atp6v1g1
- Arid1b (AT-rich interaction domain 1B)

GO term: ATPase complex
A protein complex which is capable of ATPase activity.
Identifier: GO:1904949
Parent terms: is a catalytic complex
Child terms with annotated genes: proton-transporting V-type ATPase complex (33); SWI/SNF superfamily-type complex (92)
